Spinacia oleracea: curated Gene Ontology annotations
Source: UniProt-GOA
Evidence codes: EXP inferred from experiment; IDA direct assay; IGI genetic interaction; IMP mutant phenotype; IPI physical interaction; ISS sequence or structural similarity; NAS non-traceable author statement; TAS traceable author statement

chloroplast (cellular component, GO:0009507)
- SODCP (Superoxide dismutase [Cu-Zn], chloroplastic): part of, IDA PMID:4354621; part of, IDA PMID:729573
- P16096 (Fructose-bisphosphate aldolase, chloroplastic): located in, IDA PMID:6617652
- pgdP (6-phosphogluconate dehydrogenase, decarboxylating 2, chloroplastic): located in, IDA PMID:11322889

chloroplast inner membrane (cellular component, GO:0009706)
- DIT1 (Dicarboxylate transporter 1, chloroplastic): located in, IDA PMID:7873543
- POX2 (Protoporphyrinogen oxidase 2): located in, IDA PMID:11274159
- POX1 (Protoporphyrinogen oxidase 1, chloroplastic): located in, IDA PMID:10982422

chloroplast photosystem II (cellular component, GO:0030095)
- PSBO (Oxygen-evolving enhancer protein 1, chloroplastic): part of, IDA PMID:9890923; part of, IDA PMID:10569936

chloroplast stroma (cellular component, GO:0009570)
- FdGOGAT (Ferredoxin-dependent glutamate synthase, chloroplastic): located in, IDA PMID:15752726
- SQD1 (UDP-sulfoquinovose synthase, chloroplastic): located in, IDA PMID:15752726

chloroplast thylakoid membrane (cellular component, GO:0009535)
- Q9T2L0 (Chlorophyll a-b binding protein): located in, IDA PMID:1894641
- O20250 (Transketolase, chloroplastic): located in, IDA PMID:9523694
- Q9T2K9 (Chlorophyll a-b binding protein): located in, IDA PMID:1894641
- RPE (Ribulose-phosphate 3-epimerase, chloroplastic): located in, IDA PMID:9523694
- Q9T2L1 (Chlorophyll a-b binding protein): located in, IDA PMID:1894641

cytoplasm (cellular component, GO:0005737)
- PMM (Phosphomannomutase): located in, ISS

cytosol (cellular component, GO:0005829)
- P29356 (Fructose-bisphosphate aldolase, cytoplasmic isozyme): located in, IDA PMID:6617652

extracellular region (cellular component, GO:0005576)
- O04893 (Alpha-glucosidase): located in, ISS

mitochondrial inner membrane (cellular component, GO:0005743)
- POX2: located in, IDA PMID:11274159

photosystem II oxygen evolving complex (cellular component, GO:0009654)
- PSBO: part of, IMP PMID:9890923; part of, IMP PMID:10569936

plastid thylakoid membrane (cellular component, GO:0055035)
- POX1: located in, IDA PMID:10982422

proteasome core complex, alpha-subunit complex (cellular component, GO:0019773)
- PAG1 (Proteasome subunit alpha type-3): part of, ISS
- PAC1 (Proteasome subunit alpha type-4): part of, ISS

proteasome core complex, beta-subunit complex (cellular component, GO:0019774)
- O24361 (Proteasome subunit beta type-5): part of, ISS

protein-containing complex (cellular component, GO:0032991)
- P16096: part of, IDA PMID:6617652
- P29356: part of, IDA PMID:6617652

thylakoid membrane (cellular component, GO:0042651)
- tsp9 (Thylakoid soluble phosphoprotein): located in, IDA PMID:17400553

(S)-2-hydroxy-acid oxidase activity (molecular function, GO:0003973)
- P05414 (Glycolate oxidase): enables, EXP PMID:7705356

3-aminopropanal dehydrogenase (NAD+) activity (molecular function, GO:0102244)
- BADH (Aminoaldehyde dehydrogenase BADH): enables, EXP PMID:22345508

4 iron, 4 sulfur cluster binding (molecular function, GO:0051539)
- FTRC (Ferredoxin-thioredoxin reductase catalytic chain, chloroplastic): enables, ISS
- P41349 (Ferredoxin-thioredoxin reductase catalytic chain, chloroplastic): enables, ISS

4-trimethylammoniobutyraldehyde dehydrogenase (NAD+) activity (molecular function, GO:0047105)
- BADH: enables, IDA PMID:22345508

D-ribulose-phosphate 3-epimerase activity (molecular function, GO:0004750)
- RPE: enables, EXP PMID:9890975; enables, EXP PMID:9733539; enables, IDA PMID:8616224

FAD binding (molecular function, GO:0071949)
- NIA (Nitrate reductase [NADH]): enables, ISS

FMN-binding domain binding (molecular function, GO:0101016)
- SQD1: enables, IPI with UniProtKB:Q43155 PMID:15752726

L-3-cyanoalanine synthase activity (molecular function, GO:0050017)
- CYSC (Bifunctional L-3-cyanoalanine synthase/cysteine synthase, mitochondrial): enables, IDA PMID:10948226

L-glutamate transmembrane transporter activity (molecular function, GO:0005313)
- DIT2 (Dicarboxylate transporter 2, chloroplastic): enables, IDA PMID:12887583

NADPH binding (molecular function, GO:0070402)
- AHRI (Ketol-acid reductoisomerase, chloroplastic): enables, IDA PMID:9218783; enables, IDA PMID:10739911

O-phospho-L-serine:2-oxoglutarate transaminase activity (molecular function, GO:0004648)
- PSA (Phosphoserine aminotransferase, chloroplastic): enables, IDA PMID:9037153

PSII associated light-harvesting complex II binding (molecular function, GO:0062066)
- tsp9: enables, IDA PMID:17400553

acyl-lipid (n+3)-(Z)-desaturase (ferredoxin) activity (molecular function, GO:0102850)
- FAD6 (Omega-6 fatty acid desaturase, chloroplastic): enables, EXP PMID:7948918

alpha-1,4-glucosidase activity (molecular function, GO:0004558)
- O04893: enables, ISS

alpha-ketoglutarate transmembrane transporter activity (molecular function, GO:0015139)
- DIT1: enables, IDA PMID:7873543

aminobutyraldehyde dehydrogenase (NAD+) activity (molecular function, GO:0019145)
- BADH: enables, IDA PMID:22345508

betaine-aldehyde dehydrogenase (NAD+) activity (molecular function, GO:0008802)
- BADH: enables, IDA PMID:22345508

chloroplast photosystem I binding (molecular function, GO:0062067)
- tsp9: enables, IDA PMID:17400553

chloroplast photosystem II binding (molecular function, GO:0062068)
- tsp9: enables, IDA PMID:17400553

cysteine synthase activity (molecular function, GO:0004124)
- CYSC: enables, IDA PMID:10948226

electron transfer activity (molecular function, GO:0009055)
- FTRC: enables, ISS
- P41349: enables, ISS

enzyme binding (molecular function, GO:0019899)
- FdGOGAT: enables, IPI with UniProtKB:Q84KI6 PMID:15752726
- SQD1: enables, IPI with UniProtKB:Q43155 PMID:15752726

ferredoxin-thioredoxin reductase activity (molecular function, GO:0103012)
- FTRC: enables, ISS
- P41349: enables, ISS

fructokinase activity (molecular function, GO:0008865)
- HXK1 (Hexokinase-1): enables, ISS

fructose-bisphosphate aldolase activity (molecular function, GO:0004332)
- P16096: enables, IDA PMID:6617652
- P29356: enables, IDA PMID:6617652

glucokinase activity (molecular function, GO:0004340)
- HXK1: enables, ISS

glucose-6-phosphate dehydrogenase activity (molecular function, GO:0004345)
- G6PD (Glucose-6-phosphate 1-dehydrogenase, chloroplastic): enables, ISS

glutamate synthase (ferredoxin) activity (molecular function, GO:0016041)
- FdGOGAT: enables, IDA PMID:9507092

glutathione-disulfide reductase (NADPH) activity (molecular function, GO:0004362)
- Q43154 (Glutathione reductase, chloroplastic): enables, ISS

hexokinase activity (molecular function, GO:0004396)
- HXK1: enables, ISS

identical protein binding (molecular function, GO:0042802)
- PSBS (Photosystem II 22 kDa protein, chloroplastic): enables, IPI with UniProtKB:Q02060 PMID:26258636
- Q41372 (Aquaporin): enables, IPI with UniProtKB:Q41372 PMID:16340961; enables, IPI with UniProtKB:Q41372 PMID:23454640

lipid binding (molecular function, GO:0008289)
- tsp9: enables, EXP PMID:17176085

magnesium ion binding (molecular function, GO:0000287)
- AHRI: enables, IDA PMID:9218783; enables, IDA PMID:10739911

malate transmembrane transporter activity (molecular function, GO:0015140)
- DIT1: enables, IDA PMID:7873543
- DIT2: enables, IDA PMID:12887583

manganese ion binding (molecular function, GO:0030145)
- PSBP (Oxygen-evolving enhancer protein 2, chloroplastic): enables, EXP (has input ChEBI:29035) PMID:25704164

molecular adaptor activity (molecular function, GO:0060090)
- PSAH (Photosystem I reaction center subunit VI, chloroplastic): enables, EXP PMID:19923216

molybdenum ion binding (molecular function, GO:0030151)
- NIA: enables, ISS

oxygen evolving activity (molecular function, GO:0010242)
- PSBO: enables, IMP PMID:9890923; enables, IMP PMID:10569936

peptidyl-prolyl cis-trans isomerase activity (molecular function, GO:0003755)
- P83061 (Probable FKBP-type peptidyl-prolyl cis-trans isomerase 2, chloroplastic): enables, ISS

phosphoethanolamine N-methyltransferase activity (molecular function, GO:0000234)
- PEAMT (Phosphoethanolamine N-methyltransferase): enables, EXP PMID:10799484

phosphogluconate dehydrogenase (decarboxylating) activity (molecular function, GO:0004616)
- pgdP: enables, IDA PMID:11322889

phosphoglycerate kinase activity (molecular function, GO:0004618)
- P29409 (Phosphoglycerate kinase, chloroplastic): enables, ISS

phosphomannomutase activity (molecular function, GO:0004615)
- PMM: enables, IDA PMID:9003801

phosphoprotein binding (molecular function, GO:0051219)
- F2Z293 (Chlorophyll a-b binding protein, chloroplastic): enables, IPI with UniProtKB:Q8GT36 PMID:17400553
- PSBS: enables, IPI with UniProtKB:Q8GT36 PMID:17400553
- PSAF (Photosystem I reaction center subunit III, chloroplastic): enables, IPI with UniProtKB:Q8GT36 PMID:17400553
- PSAE-1 (Photosystem I reaction center subunit IV, chloroplastic): enables, IPI with UniProtKB:Q8GT36 PMID:17400553

potassium ion binding (molecular function, GO:0030955)
- BADH: enables, IDA PMID:22345508

protein binding (molecular function, GO:0005515)
- PETF (Ferredoxin-1, chloroplastic): enables, IPI with UniProtKB:P00455 PMID:10451365; enables, IPI with UniProtKB:P12353 PMID:10451365; enables, IPI with UniProtKB:P39458 PMID:14871493
- ACL1.1 (Acyl carrier protein 1, chloroplastic): enables, IPI with UniProtKB:P22337 PMID:21930947
- psaD (Photosystem I reaction center subunit II, chloroplastic): enables, IPI with UniProtKB:P00221 PMID:10451365
- P07591 (Thioredoxin M-type, chloroplastic): enables, IPI with UniProtKB:Q9LU86 (occurs in chloroplast) PMID:11553771; enables, IPI with UniProtKB:Q55389 PMID:14769790; enables, IPI with UniProtKB:Q55389 PMID:17611542
- PETH (Ferredoxin--NADP reductase, chloroplastic): enables, IPI with UniProtKB:P00221 PMID:10451365; enables, IPI with UniProtKB:P00221 PMID:8174709
- P09856 (Thioredoxin F-type, chloroplastic): enables, IPI with UniProtKB:Q55389 PMID:14769790; enables, IPI with UniProtKB:Q55389 PMID:17611542; enables, IPI with UniProtKB:Q55781 PMID:17611542
- tsp9: enables, IPI with UniProtKB:Q02060 PMID:17400553; enables, IPI with UniProtKB:F2Z293 PMID:17400553; enables, IPI with UniProtKB:P12355 PMID:17400553

protein homodimerization activity (molecular function, GO:0042803)
- AHRI: enables, IPI with UniProtKB:Q01292 PMID:9218783; enables, IPI with UniProtKB:Q01292 PMID:10739911
- BADH: enables, IDA PMID:22345508

protoporphyrinogen oxidase activity, oxygen as acceptor (molecular function, GO:0004729)
- POX2: enables, IDA PMID:11274159
- POX1: enables, ISS

ribulose-bisphosphate carboxylase activity (molecular function, GO:0016984)
- rbcL (Ribulose bisphosphate carboxylase large chain): enables, EXP PMID:26197050

serine-type endopeptidase inhibitor activity (molecular function, GO:0004867)
- P86549 (Kunitz-type serine protease inhibitor SOTI): enables, IDA PMID:19232057

thioredoxin-dependent peroxiredoxin activity (molecular function, GO:0140824)
- BAS1 (2-Cys peroxiredoxin BAS1, chloroplastic): enables, ISS

transketolase activity (molecular function, GO:0004802)
- O20250: enables, IDA PMID:8980496

zeaxanthin epoxidase activity (molecular function, GO:0052662)
- SOVF_077800 (Zeaxanthin epoxidase, chloroplastic): enables, EXP PMID:8521963

GDP-mannose biosynthetic process (biological process, GO:0009298)
- PMM: involved in, IDA PMID:9003801

L-glutamate biosynthetic process (biological process, GO:0097054)
- FdGOGAT: involved in, IDA PMID:9507092

L-glutamate transmembrane transport (biological process, GO:0015813)
- DIT2: involved in, IDA PMID:12887583

L-serine metabolic process (biological process, GO:0006563)
- PSA: involved in, IGI with UniProtKB:P23721 PMID:9037153

alpha-ketoglutarate transport (biological process, GO:0015742)
- DIT1: involved in, IDA PMID:7873543

cellular detoxification of aldehyde (biological process, GO:0110095)
- BADH: involved in, IDA PMID:22345508

chlorophyll biosynthetic process (biological process, GO:0015995)
- POX2: involved in, TAS PMID:11274159

cold acclimation (biological process, GO:0009631)
- CAP160 (Cold acclimation protein): involved in, IDA PMID:9536054

fructose 1,6-bisphosphate metabolic process (biological process, GO:0030388)
- P16096: involved in, TAS PMID:6617652
- P29356: involved in, TAS PMID:6617652

glycine betaine biosynthetic process (biological process, GO:0031456)
- BADH: involved in, IDA PMID:22345508

heme biosynthetic process (biological process, GO:0006783)
- POX2: involved in, TAS PMID:11274159

malate transmembrane transport (biological process, GO:0071423)
- DIT2: involved in, IDA PMID:12887583

malate transport (biological process, GO:0015743)
- DIT1: involved in, IDA PMID:7873543

pentose-phosphate shunt (biological process, GO:0006098)
- RPE: involved in, NAS PMID:8616224

pentose-phosphate shunt, oxidative branch (biological process, GO:0009051)
- O20250: involved in, NAS PMID:8980496

photosynthesis, light reaction (biological process, GO:0019684)
- PSBO: involved in, IMP PMID:10569936; involved in, IMP PMID:9890923

photosystem II assembly (biological process, GO:0010207)
- PSBO: involved in, IMP PMID:10569936; involved in, IMP PMID:9890923

reductive pentose-phosphate cycle (biological process, GO:0019253)
- O20250: involved in, NAS PMID:8980496
- RPE: involved in, NAS PMID:8616224

response to light stimulus (biological process, GO:0009416)
- tsp9: involved in, IDA PMID:17400553
